GO term: secretory granule-lysosome fusion
Species: Homo sapiens
Database: Gene Ontology annotations
Description: The cellular process that results in the fusion of secretory granules with lysosomes to form crinosomes.
Identifier: GO:0160156
Parent terms: is a vesicle fusion; part of crinophagy
Aspect: biological process
Evidence codes: IBA biological aspect of ancestor

Genes annotated directly (1):
- VAMP7 (vesicle associated membrane protein 7): involved in, IBA
